A2-type glycerophospholipase activity
Aspergillus nidulans FGSC A4, Gene Ontology annotations

A glycerophospholipase activity that cleaves the fatty acid attached to the sn-2 position of the glycerol group of a glycerophospholipid. Substrates include phosphatidylcholine, phosphatidylethanolamine, choline plasmalogen and phosphatides.

Identifier: GO:0004623
Synonyms: phospholipase A2 activity
Parent terms: is a glycerophospholipase activity; is a carboxylic ester hydrolase activity
Aspect: molecular function
Evidence codes: IBA biological aspect of ancestor

Genes annotated directly: enables, IBA (10):
- ANIA_09241 (uncharacterized protein)
- ANIA_01675 (lysophospholipase family protein)
- ANIA_06211 (protein plaA)
- ANIA_07233 (alpha/beta fold hydrolase)
- ANIA_03318 (uncharacterized protein)
- ANIA_10747 (putative Patatin-like serine hydrolase)
- ANIA_05402 (uncharacterized protein)
- ANIA_04046 (putative alpha/beta hydrolase)
- ANIA_07792 (uncharacterized protein)
- ANIA_02720 (alpha/beta fold hydrolase)
